# para-aminobenzoyl-glutamate hydrolase activity

Organism: Sus scrofa
Source: Gene Ontology annotations
Aspect: molecular function
Evidence codes: IBA biological aspect of ancestor

Catalysis of the reaction: para-aminobenzoyl-glutamate + H2O = para-aminobenzoate + L-glutamate.

Shown not to apply (1):
- PM20D2 (peptidase M20 domain containing 2): enables, IBA

Identifier: GO:0071713
Parent terms: is a hydrolase activity, acting on carbon-nitrogen (but not peptide) bonds, in linear amides
